Bovine herpesvirus type 1.2 strain st: curated Gene Ontology annotations
Source: UniProt-GOA
Evidence codes: ISS sequence or structural similarity

virion membrane (cellular component, GO:0055036)
- gD (Envelope glycoprotein D): located in, ISS
